Unclassified gtpases (GTPASE-U)
Drosophila melanogaster, FlyBase gene groups

Identifier: FBgg0001572
Parent terms: subgroup of Gtpases (GTPASE)

Members (18):
Scp2, CG6195, Tsr1, 128up, CG10628, CG15399, Non1, CG13390, Gyc88E, CG3704, CenG1A, RecQ5, CG18528, CG10222, CG2656, CG17141, CG7728, atl
